Gene set: perisynaptic extracellular matrix
Species: Homo sapiens
Database: Harmonizome dataset GO Cellular Component Annotations 2023
Link: http://amigo.geneontology.org/amigo/term/GO:0098966
Set type: cellular component
Association: gene-cellular component associations from curated gene annotations
Measurement: association by literature curation

Genes (10):
ACAN, BCAN, HAPLN1, HAPLN2, HAPLN3, HAPLN4, NCAN, TNC, TNR, VCAN
